Disease: Treacher Collins syndrome 3
Species: Rattus norvegicus
Database: Rat Genome Database disease ontology annotations
Description: A Treacher Collins syndrome that has material basis in compound heterozygous mutation in the POLR1C gene on chromosome 6p21.
Identifier: DOID:0080791
Synonyms: Mandibulofacial Dysostosis, Treacher Collins Type, Autosomal Recessive; TCS3
Parent terms: is a autosomal recessive disease; is a Treacher Collins syndrome
Evidence codes: ISO sequence orthology

Genes annotated directly (1):
- Polr1c (RNA polymerase I and III subunit C): ISO from CTD; ISO from OMIM; ISO from ClinVar PMID:21131976
